Set: id2
Species: Homo sapiens
Database: Harmonizome dataset GeneRIF Biological Term Annotations
Description: inhibitor of DNA binding 2, dominant negative helix-loop-helix protein. The protein encoded by this gene belongs to the inhibitor of DNA binding family, members of which are transcriptional regulators that contain a helix-loop-helix (HLH) domain but not a basic domain. Members of the inhibitor of DNA binding family inhibit the functions of basic helix-loop-helix transcription factors in a dominant-negative manner by suppressing their heterodimerization partners through the HLH domains. This protein may play a role in negatively regulating cell differentiation. A pseudogene of this gene is located on chromosome 3. [provided by RefSeq, Aug 2011] (NCBI Entrez Gene Database, 3398)
Set type: biological term
Association: gene-biological term associations from literature-supported statements describing functions of genes
Measurement: association by literature curation

Genes (49):
- SMAD4 (SMAD family member 4)
- HOXA9 (homeobox A9)
- PRKAA2 (protein kinase AMP-activated catalytic subunit alpha 2)
- MXD1 (MAX dimerization protein 1)
- PER1 (period circadian regulator 1)
- GH1 (growth hormone 1)
- CDKN1C (cyclin dependent kinase inhibitor 1C)
- H19 (H19 imprinted maternally expressed transcript)
- HIF1A (hypoxia inducible factor 1 subunit alpha)
- TP53 (tumor protein p53)
- VEGFA (vascular endothelial growth factor A)
- EWSR1 (EWS RNA binding protein 1)
- TGFB1 (transforming growth factor beta 1)
- FOSL2 (FOS like 2, AP-1 transcription factor subunit)
- SPIB (Spi-B transcription factor)
- ID2 (inhibitor of DNA binding 2)
- SPI1 (Spi-1 proto-oncogene)
- PRKACA (protein kinase cAMP-activated catalytic subunit alpha)
- CLOCK (clock circadian regulator)
- CDKN2B (cyclin dependent kinase inhibitor 2B)
- SEMA3F (semaphorin 3F)
- FOSB (FosB proto-oncogene, AP-1 transcription factor subunit)
- GATA4 (GATA binding protein 4)
- EGR1 (early growth response 1)
- VSX2 (visual system homeobox 2)
- ACVR1 (activin A receptor type 1)
- PRKAA1 (protein kinase AMP-activated catalytic subunit alpha 1)
- FHL2 (four and a half LIM domains 2)
- ID4 (inhibitor of DNA binding 4)
- AZF1
- CSF1R (colony stimulating factor 1 receptor)
- IL11 (interleukin 11)
- TCF12 (transcription factor 12)
- MYC (MYC proto-oncogene, bHLH transcription factor)
- IL15 (interleukin 15)
- PKD2 (polycystin 2, transient receptor potential cation channel)
- ID3 (inhibitor of DNA binding 3)
- TP63 (tumor protein p63)
- BMPR1A (bone morphogenetic protein receptor type 1A)
- IGF1 (insulin like growth factor 1)
- OLIG2 (oligodendrocyte transcription factor 2)
- ID1 (inhibitor of DNA binding 1)
- PKD1 (polycystin 1, transient receptor potential channel interacting)
- BMP2 (bone morphogenetic protein 2)
- MYCN (MYCN proto-oncogene, bHLH transcription factor)
- BMP7 (bone morphogenetic protein 7)
- BMAL1 (basic helix-loop-helix ARNT like 1)
- RFX1 (regulatory factor X1)
- TCF3 (transcription factor 3)
